# Positive Regulation of Vacuole Organization (GO:0044090)

Organism: Homo sapiens
Source: Enrichr library GO Biological Process 2026
Set type: genes annotated to a Gene Ontology biological process
Resource: http://www.geneontology.org/

Genes (24):
ANXA2, ATG2A, ELAPOR1, GRN, IRGM, LRSAM1, MCOLN1, MOAP1, PIP4K2A, PIP4K2B, PIP4K2C, PPP3CB, RAB3GAP1, RAB3GAP2, RALB, SH3GLB1, SNX18, SNX30, SNX4, SNX7, TRIM32, USP33, WDR45, WIPI1
